# Lymphoid cell, Nose

Organism: Homo sapiens
Source: CellMarker 2.0
Tissue: Nose
Condition: normal

Marker genes (1):
- IL7R (interleukin 7 receptor): experiment (PMID 35418991)

Cell Ontology: CL:0001065
Papers: The 19 identified clusters belonged to the following major cell subtypes as identified by signature genes (Figures 2C–M): seven T-cell clusters (CD3D+; TC1–TC6 and regulatory T cells (Treg); Figures 2C, D), two natural killer cell clusters (NCAM-1+ and KLRD1+; NK1-2; Figures 2C–F), innate lymphoid cells type 2 (IL7R+/CD3D−; ILC2; Figure 2C), B cells (CD79A+; BC; Figures 2C, G), proliferating lymphocytes (MKI67+; proLy; Figures 2C, H),. Frontiers in immunology 2022 (PMID 35418991)
